# Bsx (brain specific homeobox)

Organism: Mus musculus
Source: DoRothEA, low-confidence levels D and E
Confidence scale: A (highest, curated) to E (lowest, predicted from motifs or co-expression)

Confidence E, positive mode of regulation (432):
1110004F10Rik, 1110065P20Rik, 5730409E04Rik, Abca7, Abtb3, Acsf3, Acsl1, Add1, Adh1, Agpat4, AK157302, Akap9, Akt2, Aldh1a2, Aldh1b1, Allc, Ambra1, Anapc4, Ankle2, Ankrd28, Aoah, Apba2, Apip, Apol6, App,
Aqp9, Arfgef3, Arhgap18, Arhgap24, Arhgef18, Arid4b, Arl16, Arl4a, Armcx1, Asb8, Atp6v0a1, Atp6v0a4, Atp9b, B9d2, BC005537, BC031181, Bcas3, Bcat1, Bloc1s5, Bltp1, Brinp2, C1ql1, Ca14, Calcoco1, Calm1,
Caps2, Catip, Cct8, Cdhr1, Cdk8, Cdsn, Cemip2, Cep350, Cep76, Cfap65, Chd1, Chrd, Chrnb1, Clasp1, Cldn2, Clk3, Clstn3, Cma1, Cnga3, Cngb3, Col28a1, Colq, Copa, Coq10b, Cpeb4,
Crebrf, Crispld1, Cryl1, Csn1s1, Csnk1g1, Cyb5b, Cyp3a11, Cyp3a13, Cyp3a16, Cyp3a25, Cyp3a41a, Cyp3a41b, Cyp3a44, Cyp3a57, Cyp3a59, Dand5, Dcaf11, Dcp1a, Dele1, Dexi, Dhrs7c, Dhx35, Dicer1, Dkk2, Dmd,
Dnah6, Dnttip2, Dpp4, Dpp6, Dpp8, Dsg1a, Dsg1b, Dsg1c, Dtd1, Dthd1, Eif4g3, Elmo1, Elp1, Eml6, Enam, Eomes, Esrrb, Etfa, Fam174c, Fas, Fat4, Fbxl7, Fbxo25, Fcamr, Fhod3,
Foxp2, Frmd4a, Frmpd3, Fzd2, Gab1, Gabra4, Gabrg1, Gas7, Gcdh, Gdi2, Gip, Gjd4, Gng8, Gngt1, Golm1, Golt1b, Gpbp1, Gpr143, Gramd1c, Grap2, Grk6, Gsk3b, Gstk1, Guf1, H2bc14,
H3c15, H3c8, Hdhd2, Hepacam, Herc4, Hfe, Hipk3, Hivep3, Hmga1, Hmga1b, Hmgn1, Hmmr, Hmx3, Hoxd4, Hspa9, Hspbap1, Htra4, Ifna1, Ifna11, Ifna12, Ifna13, Ifna14, Ifna15, Ifna16, Ifna2,
Ifna4, Ifna5, Ifna6, Ifna7, Ifna9, Ifnab, Ift172, Ilf3, Inhba, Insc, Irx2, Isca1, Katnal2, Kcna1, Kcnj13, Kdm4c, Kif5b, Kif6, Kl, Klf14, Krt23, Krt25, Krt80, L3mbtl4, Laptm4a,
Larp1, Lca5l, Ldah, Limk2, Lmbrd2, Lmo2, Lonrf1, Lrch4, Lrrc2, Lrrc23, Lrrc4b, Ltbp1, Magee1, Malt1, Map1s, Map3k8, Mapk8, Marcks, Mcm9, Mdga1, Med8, Meox1, Mettl17, Mfap3l, Mgrn1,
Miga2, Mllt3, Mllt6, Mpped2, Mrpl51, Mrrf, Ms4a6b, Ms4a6c, Ms4a6d, Msh6, Msl1, Mybpc1, Mycbp2, Myh3, Myh9, Mysm1, Nagpa, Nav1, Ncapd2, Ncapg2, Neu1, Nfatc4, Nfxl1, Nkain4, Nkapd1,
Nmrk1, Npm2, Nrg1, Nrl, Nucb2, Nudt7, Nxt2, Or10h28, Or13a1, Or13c3, Or2h1, Or2h1b, Or2h2b, Or2h2c, Or2j3, Or2l5, Or52a5, Or52a5b, Or52w1, Or9q2, Oscp1, Otor, Ovch2, Pank1, Parp2,
Pcdh15, Pde4c, Pde4d, Pdzd2, Pepd, Pfdn4, Pias4, Picalm, Pik3c2a, Pik3c3, Pip5k1b, Piwil2, Plaa, Plaat3, Pnpo, Pnrc1, Prdm10, Prg4, Prkg1, Prpf4b, Prpf8, Prss1, Prss2, Prss3, Psmb1,
Psme3, Psors1c2, Pth2, Ptpn13, Rab3gap1, Ranbp9, Recql, Reg3a, Reg3b, Reg3d, Reg3g, Rerg, Rex1bd, Rftn1, Rictor, Rims1, Rnf133, Rnf150, Rps27a, Rps6kb1, Rsad2, Rtbdn, Ryr1, Samhd1, Scimp,
Scn4b, Scn8a, Sec14l1, Sec31a, Selenoo, Serpini2, Sgms2, Shcbp1, Slc17a1, Slc17a2, Slc18a1, Slc24a5, Slc25a19, Slc35d1, Slc35f4, Slc38a1, Slc5a12, Slc7a7, Slc7a8, Slfn1, Slfn2, Slfn3, Slfn4, Smtnl2, Snd1,
Sostdc1, Sox3, Sphk1, Sptlc2, Sri, Ssxa1, Ssxb1, Ssxb10, Ssxb13, Ssxb2, Ssxb3, Ssxb5, Ssxb6, Ssxb8, Ssxb9, Stambp, Stat1, Stat2, Stil, Stim2, Stk35, Ston2, Suclg2, Syne1, Syt14,
Szt2, Tal1, Tbc1d10a, Tbc1d20, Tbc1d4, Tcp1, Tecta, Tesk2, Tgm3, Tle3, Tlr4, Tmem161a, Tmem256, Tmem69, Tmem91, Tmprss15, Tnnc1, Tnrc6c, Tox2, Tpd52, Traf3ip2, Trdmt1, Trim31, Trp53bp1, Try10,
Try4, Try5, Tsga13, Ttc3, Tubgcp4, Ubr3, Uhmk1, Umod, Upf1, Usp1, Usp9y, Uty, Vgll4, Vma22, Vps13a, Vps39, Vps54, Vps8, Vti1a, Vwa3a, Vwc2, Wdr25, Wdr35, Yif1b, Ywhaq,
Zfp280d, Zfp382, Zfp644, Zfp655, Zfp78, Zic5, Zmynd11
